BSX (brain specific homeobox)
Homo sapiens, ChEA3, ARCHS4 co-expression library

Content: the 300 genes whose expression follows the factor's most closely across public RNA-seq samples

Co-expressed genes (300):
OR52J2P, OR4D8P, OR4D10, FAM47B, FAM47C, RPL21P38, TMEM225, BAK1P2, DRC11L, TAAR9, PRR23B, OR8F1P, USP12PY, RBM11P1, KRT8P45, OR4A17P, OR52J1P, PTCHD3, OR13C4, OR4K7P, MTHFD2P4, BPIFB6, EIF4BP4, AKAP8P1, MTND2P25,
MESTP1, OR2AI1P, SAPCD2P2, WDR82P2, GTF2IRD2P1, TPH1, USP41P, CRIP1P4, OR7C1, MTCO3P40, OR5P2, PTP4A1P2, OR2B3, ETV3L, KRT8P36, SLC18A1, HMGB2P1, SLC35G4, MTND5P18, CNGB3, OR52E6, OR56B3P, PHB1P5, IMPG2, OR4K6P,
KRT8P51, TRAV3, SCN10A, RAB5CP2, OR8H2, SPATA31E2P, OR5AK3P, RBBP8P1, SDCBPP2, SLC29A4P2, TARS2P1, BOLA2P2, OR5AO1P, UBDP1, AHCYP5, PCDH8P1, ADM2, AAMDC, OR8H3, MAGEB6, DDX39BP2, TRAJ31, PAICSP5, OR10D4P, PGGT1BP2,
OR51A7, BPIFB5P, NANOGP6, OR1R1, TRBV7-6, PPP1R26P4, TCEA1P3, OR2V2, CGB1, SLC5A7, MRGPRG, PDIA5, CPLX3, REXO1L12P, APOA2, CHID1, CYCSP43, KRT18P67, LRIT1, MTCYBP10, TRAJ12, OR12D2, FUCA2, OR2C1, AKR1B1P7,
NEUROD4, PKMP5, ST6GALNAC2P1, NICN1, CLSTN2, TRAJ22, FAM90A27P, NDUFB4P2, OR10H2, HSD17B11, GNB3, KRT8P27, KRT18P40, CRIP1P1, ASMT, OR10C1, MTND6P8, GOLGA2P1, OR10AH1P, TRAJ54, SPATA31E3P, KRT8P29, GOLGA6L16P, VDAC1P3, ESRRAP2,
UNC93B8, GOLGA2P6, YWHAQP5, PLEKHG5, ARMS2, TXNP4, KRT39, CPLX4, RBPMSLP, LSM3P2, PRPF38AP1, LHX3, MTCO3P30, HMGA1P2, ACTG1P19, TUBB1P1, CSNK1G2P1, FAM74A4, ST6GALNAC6, KRTCAP3, PPP1R26P2, GALNTL5, SDCBPP1, CICP5, DKKL1P1,
OR1G1, KRT8P24, SETP5, TEX28, ASS1P6, RPL23AP67, XRCC6P1, ADAMTS8, NANOGP7, MIOXP1, CROCCP4, STK25P1, TM7SF3, ESRRB, OR8B2, GSG1, TMEM53, MRPL32, CYB5R4, S100A11P1, SLC22A13, GAS2L1, TFPI, H3C6, ASS1P11,
OR1N2, MYL12BP3, DEFB118, RIC3, HMGB1P25, GOLGA6L11P, CPSF3, DUX4L37, OPN3, DDX11L5, ZEB2P1, PFN3, LRTM1, CACNA2D4, CHMP4BP1, CDK5P1, CLEC12B, PFN1P6, KRT18P9, OR7A17, SPINK1, MRPS18AP1, NBPF4, CALHM4, MTCO3P39,
TMEM210, MYL6P5, RPL21P116, IL1R2, CKS1BP3, SMPD1, ZBTB12BP, BCCIP, PRSS46P, P2RX4, RPL35P9, MYLKP1, ACADL, DUX4L17, FAM218BP, GUCA1C, ATP5MGP4, RPS17P5, OR4G3P, SALL4P6, EIF4BP6, DEFB127, REM1, ALKAL1, SPATA21,
COPS5P1, RPS10P20, FRMPD1, CRX, CYP2D6, TRBJ1-5, FRG2C, APOL5, RAB25, NOC2LP2, IGHV7-81, TMPOP1, HSP90AB7P, OR52J3, CELF3, AXIN1, PAICSP3, SRP19, PPP5D1P, RPL7AP65, TULP2, IZUMO2, RPL23AP72, RD3, LRRC38,
CLIC1P1, FCGR2A, FGFR3P1, KRT8P5, KRT8P17, ANGPT4, ZNF382, VN1R25P, DUX4L26, PPIAP27, RBBP4P5, MYL12BP1, ATP6V1G1, ACSM4, RPL13AP, OR11H1, TMEM61, PAQR5, LRRC37A2, TRIP11, GPR52, OR4C3, BICRA, OR4F17, NCKAP5,
ZKSCAN3, ANXA2P1, ACTR10, ATRAID, MYL12A, DUX4L46, IFT22, SPNS1, TSLIG3C, RPL21P5, GZMOP, KCNB1, EXOSC4, RCHY1, COX6B1P1, MTND5P28, TRMT9B, FEM1AP4, IGHVII-53-1, TRAJ27, NF1P8, MYL12AP1, OR2J2, CCDC200, SPG21
